Gene list: MAX_MEL cell line_mm9_1
Species: Mus musculus (genes given as human orthologs)
Database: Harmonizome dataset ENCODE Transcription Factor Binding Site Profiles
Set type: transcription factor binding site profile
Association: gene-transcription factor binding site profile associations by binding of transcription factor near transcription start site of gene in cell line
Measurement: transcription factor DNA-binding by ChIP-seq

Genes (2162):
NDST2, L3MBTL2, CEP76, MRPL9, NANS, EIF4H, MAP4K3, MRPS9, EIF2B1, ATOSB, NAGPA, BLOC1S3, CHSY1, CRLF3, EIF3B, NNT, CD22, BNIP5, MCRIP2, DDX3X, KCMF1, ITM2C, COQ6, KDM4B, ARFRP1,
LY6G6F, GCLM, ADRM1, ARF4, CCNE2, DOLK, MAD2L1BP, C2orf42, ASTE1, DHODH, MAN2B2, DHX16, BAP1, ATP8A1, CIAO2A, BIN2, HDAC10, EGLN2, CAD, NELFB, COPZ1, CHAMP1, NFX1, ANGPTL6, MOB3C,
FOXK2, HK2, IMMP2L, ELOVL6, GALR3, METTL3, ALDH9A1, MLEC, HEMK2, AGPAT1, CCT8, CCT7, MAPK1IP1L, HMGXB3, ESRRA, ARHGAP30, NOP16, CAPRIN1, MAPK13, MPC1, IL1B, CCDC22, NDUFA1, CST7, INO80,
ANXA11, CTBP1, ALDH6A1, HOMEZ, ACTG1, GFOD1, E2F5, KDM5C, TMEM268, NPLOC4, METAP1D, LYRM9, ARID2, NOB1, PABIR2, KAT14, IL6R, KIF11, IRS2, DPAGT1, FNTB, NDC80, MIR5100, DNAJA4, HHAT,
DNAJC8, KCTD9, MORN5, LNPK, COPS8, NCBP2, PRMT2IP, HCN3, CCDC61, FAM228B, APLP2, CCS, CNPPD1, METTL26, CBX5, LCLAT1, DUS4L, MIR3960, MAPK8, KLHL28, PAXX, BAX, KICS2, ACAA2, MAZ,
AGFG2, LSM1, ITGB1BP1, AKAP8L, CTSL, NDUFB4, CCDC71L, KRI1, BTG3, GPAM, FOXN2, ATR, DBP, MRPS10, CENPP, FOSL1, MTNR1A, AKAP1, TESMIN, EEF1E1, CDK11B, ARHGAP33, HSD17B8, MED11, LAS1L,
DOK4, MCEE, TIMM29, AMMECR1, NKIRAS1, GAMT, FIRRM, KDM5A, CHLSN, KLC4, CXCR4, MAFG, IGFBP4, MXI1, KTI12, MACROD1, MYH10, CYBC1, FYB1, INPP5K, MBOAT7, NCAPH, ANKRD28, NIBAN2, CCDC85C,
EFNB1, ATXN2, GYPC, LIMD1, AURKB, CCDC9, ATF6, ANKMY2, NDUFAF7, ACAP3, ATG10, ANKRD9, DERL3, EPOR, DDX55, SPINDOC, CSPP1, DHFR, HSD17B10, G6PC3, FBL, RIDA, BABAM2, GBA1, GTF2IRD2,
NCKAP5L, RAMAC, EIF3E, MFSD12, MIF, CDKL4, GRM8, LCMT2, EEF2, CDC14B, ELL2, INTS12, RIMOC1, GLT8D1, GLB1, CETN3, EBAG9, AIFM1, MRPL14, CDCA2, DGKZ, NAXD, HINFP, CRTC1, LST1,
DDX11, ABHD14A, CLYBL, MED28, MCCC2, KAT6A, GET3, MECR, HMGB1, GADD45G, NAPG, FBXO11, NOP56, MTARC2, GET4, CHST11, KDM5B, FEM1A, VPS50, NBEAL2, GNA13, MAN1C1, GLS, ARF6, NDUFAF2,
KLF10, DTD1, FASN, COA3, GART, EEF1A1, HILPDA, ERRFI1, CENPW, CLCN7, MIPOL1, CYTH3, MKNK1, MAT2B, GNL3, SLC61A1, MSH2, ATP6V1G2, LMAN2, MAPK6, INSR, NACA, MFSD1, BRD3, AMD1,
CFDP1, EHD4, LDB1, KLHL42, CIMAP2, GNL3L, DERA, DHRS13, FEN1, DNPEP, MRPS28, CHRNB2, IFT88, METTL23, ASPHD1, COMMD3, GDAP2, FASTKD5, HIRIP3, NCK2, CEP192, MPDU1, CYB561, DNAH1, GNPNAT1,
MTHFD2, CEP120, KLHL21, CCNA2, MRPS17, ANKRD12, CD44, MPP3, CAMSAP2, CDR2L, DHX33, CHERP, MICAL3, ADAMTS6, MAFF, FBXL14, ASXL2, EIF3I, NEK9, EIF2S2, NOXO1, DPP9, DDX24, B4GALT5, KLHL17,
CUL7, HDGF, KHDRBS1, NMT2, IFT27, NFE2L1, BRME1, EPN2, DYNC1LI2, LUC7L, ACOT6, DDX10, MORC2, NDE1, IL11RA, MRS2, ABHD16A, CCT4, HPS5, COQ2, FZR1, KLF11, GPATCH11, FLNA, NACC1,
ANKRA2, FAM117B, LEO1, LRRC3, GAB2, B3GALT6, IL40, NRBF2, HAUS4, CTPS1, FBXW2, MAPKAPK5, ENTPD6, CTSB, CTH, CHAF1B, AKR1B1, CENPO, EMILIN2, BRDT, MIR143, MFSD2B, EVPL, AATF, INTS6,
APBA3, DTYMK, AGTPBP1, CTBP2, CLN8, ADORA2B, GLO1, KNSTRN, MSI2, GIT1, LONP1, DSCC1, BIK, INSIG1, INTS6L, GLA, COX6B2, ABAT, DGCR2, GABPB1, MRPS35, C10orf88, MRPS26, DDX3Y, NIT1,
BRAT1, LAMP1, LMOD3, IMP4, CERS5, MBNL3, FKBP4, AK4, LRRC47, GUSB, ISCU, HLX, SINHCAF, GFER, GALNT1, LETMD1, DLEU2, B3GAT3, CMTM4, SIRAL2, MAX, MGAT1, HACD3, CTDSP1, GIGYF2,
ARL16, DAXX, CDK5RAP3, KIF21B, GRK6, CNOT6L, ELOVL5, MLLT1, FAM120B, MCM2, KCNQ1OT1, CHTOP, ASB13, LSS, FBXL6, MARS2, HNRNPAB, KLHDC3, DYRK1A, BANF1, MAPKAPK3, HMGCR, KANSL2, CLEC10A, SLC49A4,
ENKUR, MEMO1, MIP, DZANK1, KHK, ARL2, LONRF1, HMGN2, HMMR, GAA, NAPA, NDUFV3, LGALS1, SIRAL1, BATF2, LIAT1, ELP1, INTS15, CCDC87, SACK1G, DDN, CNNM2, HMGB3, DIAPH1, ENO1,
HMGXB4, GMFB, RIOX1, SGF29, CEP55, BBOF1, ABHD18, LGALSL, AEN, DIP2B, CHID1, IGHMBP2, CAGE1, CNPY2, IPO11, EIF2AK2, PRXL2A, MYO19, LMBRD1, FARSA, NELFA, MIR345, MGAT2, BCAS2, CEP295,
IFNGR1, NDUFA11, MOSPD1, C1QBP, GTPBP6, NT5C, HSF1, HSD17B7, GDPD1, FAM120C, HARBI1, DEPDC1, BSG, BIRC6, HPS6, MTMR6, EIF4ENIF1, GGNBP1, HOOK2, MRPS27, VMA22, MRPL23, DDX5, ATAD1, INKA1,
HARS2, ANAPC13, ATP6V0B, AP3D1, DXO, ATP6AP1, COMMD9, B3GNT1, BET1, DNASE2, KNOP1, NPM1, NPEPL1, MTMR3, METTL2A, BBC3, LRRC59, GSTT2, EWSR1, HSPA9, FUNDC2, EME2, HNRNPA1, EIF1, MON1A,
DLG1, MRFAP1, DCTPP1, IMMP1L, C12orf71, DUSP1, ATOSA, LRCH3, DDX43, DDOST, HSPBAP1, NSUN2, FBXL20, DPY19L1, LRRC1, NOLC1, ILF3, NRROS, AP1M1, UQCC6, CTDNEP1, NSUN3, LRTOMT, CNOT8, STEEP1,
MRPL18, AMD1P2, EXOSC5, FARSB, CRISP2, CKS1B, LTB, CEP95, GDF15, ABCG1, ATF7, CGAS, GDF3, DEPDC1B, GYS1, LDAH, ARHGAP12, DDX56, IRAK4, MAT2A, FOXJ3, GPR132, IMPACT, BTNL10P, HGS,
AP5Z1, JMJD6, AARS1, NMD3, ANO10, COPRS, ERLEC1, MBTD1, MXD3, C7orf25, IGBP1, ATXN7L2, FUT7, LRRC2, DCAF11, HLA-DMA, HSD17B12, BTF3, BZW2, CHCHD4, SHLD2, IL3RA, ACAT1, GRWD1, CNN2,
DRC9, DCPS, TWNK, HGH1, MAD2L1, ATP5MG, AGPAT5, DHX29, MRPL11, MRPS18A, PALS1, DNAL4, LPIN1, CDC37L1, CREG1, AP1AR, FERRY3, MIOS, MED27, HNRNPH1, HNRNPR, BFAR, LZTFL1, MRPL30, LRRC8A,
METTL8, MPZL1, PGGHG, MSRB1, ABHD16B, CRLS1, HNRNPH2, LRMDA, NADK, NDUFA13, MRPL37, ADCK1, METAP1, IFI35, AXIN1, IMPDH2, H2AZ2, ANKRD10, COIL, HDGFL2, COA7, LIPE, CRPPA, FBXL8, FAM3A,
LEMD2, BORCS6, MAN2A1, CRIP2, CLN5, C19orf44, KCTD20, TRIR, CRBN, EYA3, CDK8, DTWD1, KIF3B, TEDC2, FLII, BRWD1, WDCP, DHRS7, LGALS9, KPNB1, LRSAM1, MIEF2, GGA3, GALT, CFAP57,
BTBD8, NOTCH2, MTSS1, NMNAT2, GEMIN6, NOC3L, MIR148A, EPRS1, CHD1L, FAM221A, EIF2S3, DDT, HSPB9, CDC73, FOSB, FAAP100, MST1R, IMP3, QTGAL, HEXA, EHHADH, ARID1B, DENND2D, ARHGAP45, NME4,
LIG3, ERH, MLH3, ACD, CCND3, FHIP2A, CSE1L, MBTPS2, LBR, DISP2, AP4M1, LACTB2, RMC1, KCNH6, ADAT3, NSFL1C, FGF19, ERN1, CC2D1B, CSRP2, C11orf68, C9orf78, FAM120A, CAPG, ALG3,
NHP2, IPPK, MAP2K6, EEF1AKMT3, ARHGDIA, MRM1, KLF13, GNPDA1, BTN2A2, MEF2A, ARL6IP6, AURKA, GBP3, NEK4, MIIP, C1orf74, KIFC1, COQ10B, FAM162A, MTERF2, LIPT1, C2CD2L, CLK2, DALRD3, B4GALNT2,
CDK4, NAMPT, BPTF, C9orf85, METTL17, INTS2, IFITM2, NAA25, IGF1R, MTRR, FN3KRP, MFSD11, MKS1, DDX39A, CHCHD1, HINT1, ERO1B, GPR155, IRAK1BP1, EIF5A2, ANKRD37, MRPL27, MIR130B, CFAP184, IL17D,
NPM3, ATG9A, BMP2K, UQCC4, MFSD6, CAMTA1, FAM193A, BRIX1, ESPN, UTP4, RADX, ATP6V0D1, HYLS1, GID4, GPT, IZUMO4, CENPQ, IGF2R, FAM222A, MAPRE2, NAT9, IRAK1, SHFL, CDK6, NR1D2,
FKRP, MAP4, MAP2K3, COX10, CHCHD5, CUL5, APRT, CC2D1A, LTV1, GEMIN8, CLDN14, GSTO1, CD37, AHCYL2, CFAP20, ISG20L2, DCAF4, NONO, JPX, MDC1, FBXO10, CCNY, NMRK1, HIF1A, ARMC9,
MRPL48, MOGS, ALKBH1, ANAPC7, GRPEL2, EIF1B, CERS1, ITGB2, HMOX1, CNTD1, NKTR, DUS3L, GCAT, NEK6, EIF4E2, CFAP119, AKAP10, ENTPD5, HSPBP1, ABCE1, ATRX, CIAO3, CARF, LTAP1, DPP7,
GTPBP4, MBOAT2, GTF3A, LRRC39, CYP2U1, DBT, IDH3G, NIP7, MTA2, CCDC137, BCS1L, JOSD1, GNA11, MTOR, MRPL36, EFCAB8, FAM78A, CCNK, HADHB, CLBA1, NR3C2, HEATR1, MRPL16, FEZ2, ELP5,
CXXC1, GLYR1, MTNAP1, MNAT1, MCRIP1, GLUD1, DHX57, CACYBP, HLF, IVNS1ABP, MYO1C, KCTD5, ADNP, NME2, HAGH, CALR3, COG5, SLF2, CABYR, IFRD1, ICAM4, INPP1, FASTKD3, ATXN10, ASIC4,
ABCB6, CCNH, DNAJC2, EDF1, GBP7, EFCAB11, KDM4A, CIB1, NOL9, MSH3, RBIS, HAPSTR1, CSF2, ANKRD11, MRPS7, AP3M1, MRPL12, FRAT1, NR6A1, GLRX2, CCDC77, CMSS1, FLOT1, GAPVD1, BCL7B,
DEGS1, EIF3H, EIF4G1, NDRG1, ALDH2, NDUFA10, HAT1, CAND1, NME1, BHLHE40, LMF1, CREB1, MARK2, CLTC, MRPL43, LMBR1L, MTA3, L2HGDH, MOSPD2, DAND5, HNRNPM, CAPN10, MRI1, IPO13, MIMS1,
MIDN, HMGA1, C17orf58, ELMOD3, CSTF2, DPH1, AP2M1, KLF7, DOP1A, ADCK5, LFNG, BTBD9, CDCA5, LOC100505767, EXTL2, CDIP1, TMEM250, GSTCD, ARGLU1, MTFMT, CPXM1, ABCG4, LRRC58, ERAP1, FITM2,
LRRC45, NUCLEOLIN, CD320, MCOLN1, CEP63, DHX37, EHD3, NAT10, BRD4, NDUFA7, BCKDHA, NDUFAF5, CNBD2, ALG1, CD55, DUSP28, EMC8, COMMD10, EIF4EBP1, APBB1IP, ATXN3, ACOT13, ESPL1, ETF1, MANBA,
CYSRT1, FKBP1A, GPHN, C1orf174, AP3B1, NCOA5, BRD2, NARF, LSM2, FNDC10, EIF5A, DDX46, COA5, CTU2, SPOUT1, GALNT4, FAM91A1, AMDHD2, DNTT, EIF1AX, LNX2, YJU2, NOP2, NIFK, ALDH1L2,
FRAT2, CTPS2, DHRS11, MTERF3, ISCA1, MYCBP2, MAP4K5, CDT1, MEIOB, HDLBP, CFAP68, TSLIG3A, WASHC4, BOLA1, NME6, MRPS5, HES1, ELP4, GNS, ALYREF, DNAJA2, GTF2F2, NSMCE2, HEATR5B, ACOX1,
ANKLE1, NAA40, AEBP2, ALDH3A2, CAMK2G, JPT2, COG7, NANP, MRPL41, NMNAT3, LRPPRC, ATL1, COPS7A, GTPBP1, EIF3D, HPS1, DMAC2L, BMF, MCM8, ALG9, BRD9, LY75, DDRGK1, MAPRE1, EHMT2,
CENPV, ATG14, KCTD6, ANAPC11, RAB5IF, CRYL1, APOBR, MIGA2, ABHD14B, FAM174C, C8orf82, MDN1, C3orf80, DNAJB11, ABCD3, NOCT, BSDC1, BCORL1, DNAJC1, IPO7, E2F1, MTAP, NFIX, FBXO25, HTATSF1,
MICU2, KLHL24, AGAP3, BCL2L11, MRPL19, MIEN1, CCNO, ERCC6, ARHGAP35, AKIP1, MCM7, MIR425, NPTN, EZH1, N4BP3, MLX, MPND, FBP2, CBLL1, CIART, FGFBP3, KIF16B, KBTBD8, DVL2, BUB1B,
ASB1, C21orf91, LRRC24, NPAT, LARP1, CDK7, ABCA2, MTFP1, LEKR1, GLOD4, CCP110, ANKZF1, LHPP, ITPKC, VPS26C, BLCAP, G3BP1, AGTRAP, NAF1, CAMKK1, JADE1, EEF1D, MIR191, CHPF, IQCK,
ABHD17C, ELAC2, CDH24, C16orf46, NR5A2, CHKA, FNBP4, ITCH, ATIC, CNBP, HCCS, CCAR1, FLCN, FNIP2, LMNB1, ANP32B, CCND2, CLCN6, FSAF1, LYRM4, HEXD, CCNYL1, GNPTAB, AGO2, GGCT,
ABCA3, FKBP11, DPH6, CPA1, MTRFR, CBS, CEACAM1, DHX35, JMY, KIDINS220, FDXACB1, ACTN3, HORMAD2, MICOS13, HCFC2, RACK1, B9D1, ANKLE2, EXOSC7, DRAP1, NDUFV2, HSP90AB1, FTSJ1, CCDC157, NOC4L,
IARS1, MRPS34, GOLIM4, IFRD2, BNIP3L, SLC75A1, CALM2, ECI1, SLC60A1, GJA10, BOP1, GORASP1, C11orf24, CHAF1A, MTERF1, HACL2, NOA1, ARHGAP26, MMS19, BIRC5, FN3K, EXOSC2, GALNT11, ABCC10, FMR1,
MLXIP, ANO8, IFT140, CDV3, KAT2A, HSF2, ANP32A, EPHX1, MTCH1, ARHGAP25, XTBD1, HNRNPU, ADD1, AIMP1, DNA2, C6orf120, DEF6, COX4I1, GFPT2, CNPY3, NOL6, EID1, CPT1A, KDM6A, ILKAP,
ATP5MC2, EXOSC10, GUK1, IL1R2, CRIPT, COMMD8, EID2B, CCDC191, CUEDC1, BAG5, EAF1, BCL11A, EBNA1BP2, NAGLU, DIABLO, HGFAC, C1orf198, ADAMTS17, BID, CLCN2, DUSP7, SELENOH, GTPBP2, CDK9, CDK2AP2,
AVPI1, MSANTD2, CYB5B, DORIP1, ENPP5, CDK16, GEMIN5, CUTA, GORAB, KHDC4, BAHCC1, METTL13, FAF1, CPT2, NEURL4, METTL1, MARF1, LRRC10B, IL12RB1, JUND, HYPK, CDK20, BOD1L1, HBEGF, NFS1,
NAA30, CPSF3, MAP1LC3B, CCDC9B, MRPL57, CLCN3, DNAJC27, BCAP29, HPS3, BAG4, FANCB, CLK4, ADRA2A, BATF3, DNAJC13, CATSPERD, CHST12, ADPGK, ARFGEF2, ARSA, ITPR3, INTU, HNMT, DEPDC7, AP1S2,
LAMA5, MSTO1, INF2, CAND2, AKAP11, AGPAT2, ACAT2, HBP1, HS6ST1, ABHD11, DHX15, KLF16, BMPR2, FANCF, LAPTM4A, LRRC73, LAMTOR1, MYDGF, CD46, FKBP5, ATL3, NDEL1, INTS4, MRPL21, HNRNPUL1,
AHI1, GNB1L, ECSIT, NOL11, HACD4, CDCA7L, ABHD12, MTX3, EPB41, IFT20, MRPL47, JTB, BAK1, LRP11, MEF2D, DDC, BIRC2, CACNA1F, ATP8B3, HOGA1, ADI1, ICAM2, BYSL, ARSG, CARM1,
DOCK9, COPE, WASHC5, METTL16, MAK16, IMMT, ACTMAP, DKKL1, ACY1, GCSH, C17orf100, LPIN2, FBXL5, HAAO, ABHD15, FAHD1, DET1, ASB3, DDX27, MTMR1, FGF11, NFKBIE, DCUN1D5, ABCA1, SANBR,
DUSP2, BLOC1S6, DR1, METTL4, ARL4D, CMTR2, CSTB, NLE1, ANXA7, COQ8A, CCDC126, NRTN, HDAC5, ABRAXAS1, MRPS30, CASP7, NFKBIL1, ARMC6, FOXP4, LAMTOR2, ADCY7, DDX50, FBXL3, CCDC88C, CTSA,
ERGIC1, HNRNPUL2, NDRG2, GOSR2, COX7A2L, METTL6, ATF7IP, KBTBD2, GLRX5, LARS1, MRPL38, ARB2A, AKAP8, MAP7, TMEM131L, ALG13, CLUH, FBXL2, PALS2, DPH3, GNL2, MMP14, CYP20A1, HTRA2, FARS2,
EDA, LRR1, ESF1, ADAMTSL5, EIF1AD, BET1L, CUL3, CCDC134, ILK, AMMECR1L, DNAJC25, HSPG2, RIOX2, DCUN1D1, FUT4, CLPP, ANKS1A, KMT2C, CXCL10, HIGD2A, GDPGP1, MPHOSPH10, CCDC117, ABCC4, ACSF2,
DNPH1, CCDC86, ARMC7, COMT, ARL5C, NAA16, MNS1, CCNB1, LAMP2, DPP8, DDX21, ATG2B, AMPD2, ELOVL1, CORO2A, KISS1R, RETREG3, CNST, COPS5, CDK5R1, EZH2, MYBBP1A, ASS1, CENPM, ANAPC5,
NLN, FAM117A, GTF2H3, MLLT3, ARHGEF4, DOHH, NRAS, ATG3, CELA1, IER3, MEA1, B4GALT7, FTSJ3, ENPP4, MRTO4, LUC7L3, CCNG2, MRPL55, COG4, GOLGA5, GOT1, FBXL12, MAFK, NDUFB10, CSNK2A1,
GALNT7, ATP6V1F, APEX1, DCTN1, NLGN2, KLF5, GMIP, HS2ST1, NKRF, MCFD2, MXD4, RETREG2, KMT2A, EZR, LINS1, HNRNPDL, MED31, ARFIP1, FAM161B, MRPL2, DIMT1, MCTS1, CA12, AQP11, FAM120AOS,
NATD1, CNOT4, NSMCE3, MSL2, CCDC43, CSNK1D, CIPC, HEMK1, HEY2, CLN3, MNT, MYL12A, BNIP1, DHRS7B, CELF6, MYO5A, GADD45A, POLR1G, MTHFD1L, FAM216A, MAN2C1, NELFE, ITGA4, NDUFA8, NHEJ1,
BCL7A, EIF5B, IRF9, FGD3, CDC42EP3, DYM, CLMB, CAMK1D, CDADC1, KCTD13, TASOR, MPST, BICDL1, LIN52, DDX31, ANGPTL4, VCF1, GSKIP, GPSM2, HSPD1, JMJD8, ATP11C, DAZAP1, EMG1, BDP1,
IPO4, GPANK1, MIEF1, NR1D1, CDC37, MMP17, HM13, LAMTOR4, DCP2, DCPH1, CENATAC, FBXO33, APOBEC3B, MMUT, MIR718, DYNLL1, GTF2F1, DNAAF5, HUS1, EFTUD2, NDOR1, MANF, MBD3, HDAC2, BCAS3,
EIF3A, COA8, DYNC1H1, ARF1, EEF1B2, CHTF18, BIVM, DAZAP2, CLPTM1L, KLHL15, MSH6, BATF, DSN1, NEDD8, FRRS1, CCDC180, BOLA2, LNPEP, CPNE7, PRORP, HLA-A, GALK1, NARS2, CCDC57, DRG2,
CA9, ELK1, DHX9, CNDP2, INO80E, MAGT1, FOXO3, B3GNT2, IL17RA, LMNA, GCH1, KDM3A, FADS3, ASB7, ATM, FAAP24, DHTKD1, DOK2, DARS1, CBX6, NINJ1, FCHO2, CHRM4, NINL, FDX2,
NDFIP1, CRB3, DDX25, KPNA3, ATG2A, MOB3A, ECD, MCOLN2, MTHFR, MYO9A, MARCHF8, ADAM10, B3GALNT2, GSPT1, HCFC1R1, ISYNA1, ABL2, GMPPB, DDX18, CORO1B, DUSP12, LAP3, CAPZA2, BMS1, MIR2861,
LSM7, MRPL22, ARV1, KIAA0586, IMPDH1, BRD10, EARS2, MED20, ATAD2, H2AZ1, ACTR10, GTF2H1, MIR301B, BTK, HADHA, CECR2, HMG20B, AFG3L2, HIPK3, MGA, C8orf76, NME3, NOS1AP, DNTTIP2, CRAT,
IRGQ, ERCC8, HMGN1, AGPAT4, IL4I1, CSK, DPH5, MTG1, CANX, KAT5, NCLN, ABCF1, MUL1, FZD7, AUP1, APBB3, MEPCE, DUSP9, BAG2, NDC1, MACIR, ENDOG, CD48, DCAF17, LYPD8,
ILRUN, FBXO31, LONP2, CNIH4, MTFR1, NOL4L, FAM53B, ISY1, D2HGDH, GPR108, CCNF, FOXK1, GMPR2, CSTF1, MOCOS, MAPK7, IKBKG, ATRIP, GGA2, AK2, LGALS3BP, SLC33A2, NFE2L2, BACC1, ATG5,
CMC1, ATF5, DESI1, E2F6, MRNIP, HLA-G, KYAT1, MAPK8IP3, ADISSP, TRMO, C4orf33, CPSF1, CCT3, HLA-E, GPR180, GNPTG, ATP10D, GDPD5, AGRN, LTBR, CTDSPL, GTF3C4, FAM199X, ARPC3, CTDP1,
N4BP2, EXD2, MOSPD3, NFIC, MTTP, MRPS16, FBXO30, ABHD17B, GMEB1, ASPSCR1, MBLAC2, NOPCHAP1, UTP25, FAM149B1, HARS1, MIR484, NR4A2, GTF2H5, COXFA4, EHD1, C6orf47, ART4, BRMS1, MORN2, ANAPC15,
MOCS2, CDH15, FOXO4, NSF, CRTAP, HMGN5, CCDC40, GADD45GIP1, COG8, IP6K1, GOLGA2, ANO9, MRPS18B, KIAA0513, IQUB, C1RL, NOP10, GPBP1, LRBA, FZD9, CSNK1G3, CHCHD6, MIR193B, ETV4, NOL8,
MITD1, GRIN2D, CMTR1, LHFPL5, AMFR, ATXN7L3, EIF4A1, AQP8, C1orf35, FARP2, CHTF8, GABARAPL2, AMER1, AGO3, GPALPP1, ATP6V0E1, IL18, CEBPB, ATG13, AGTR1, ADH5, DIS3, KASH5, KRTCAP2, CEP43,
LZTS2, CTNS, APEX2, ACVR2B, ADAM15, SPMIP4, MED21, MRPL40, MFSD2A, CEP162, NDUFB5, HABP4, GOLT1B, ASRGL1, CHD1, HMGCL, ING5, HEATR3, NEURL2, FAM50A, ACOT2, NEU1, C4orf36, ALG2, GNPAT,
BRI3BP, GEMIN4, CLNS1A, DNAAF2, DDX39B, EMC6, CCNQP1, KIF2A, ARHGAP11A, NHLRC3, NEURL1B, MIR219A1, DMAC2, GDI2, DNAJC3, DNAJC16, MFNG, TOGARAM1, LIAS, KANSL1L, FOXRED1, BORA, F2, ATP6V1H, MZT1,
KIF4A, ARL8B, CS, FANCE, DNASE1L1, METTL18, EMC1, DCAKD, NCOR2, FAM53A, IL15RA, KLHDC4, JUNB, MANBAL, GAR1, GON7, ATPAF2, BHLHA15, MEGF9, COMTD1, GPS2, ATP7A, LDHA, POGLUT2, ICAM5,
ANAPC10, KHSRP, DDX49, CASKIN2, NCKIPSD, FADS1, EML4, HDAC8, LPCAT4, FOXRED2, HNRNPH3, MAN1A2, CEP89, ADAMTS3, KLHL22, DKC1, MORC3, ATAD3A, SPRING1, KCNH4, CHIT1, ALKBH7, CYRIB, ECPAS, B3GALT4,
AP1S3, HIP1R, ALG8, DDX51, CLK3, ALPK1, MGME1, KCTD7, KDM8, MTHFD1, ARPC5, MIX23, CCDC167, MSL3, COX6A1, ACBD4, CRAMP1, EMC2, HERPUD2, ICAM1, LYAR, MYLIP, CDC5L, GPN3, CCDC159,
MLF1, MEX3D, HSPE1, BAZ1A, CTSC, AKT1S1, E4F1, GRHL1, DENND6A, DEDD2, DHPS, DEK, JMJD4, HID1, MTDH, CDK2AP1, HYOU1, NIPAL1, C6orf136, C22orf23, MAP1S, GNL1, CDC25B, METAP2, DGAT2,
EPS15L1, HOXC10, TLNRD1, NIF3L1, GAN, CUL4B, ATL2, MPHOSPH9, JADE2, AIMP2, FCMR, AKAP14, CLHC1, CSNK2B, NEK11, KDM3B, GTF2A1, ELOVL3, ALKBH5, ATP6V1C1, ENOPH1, NEK2, ADK, ATP1A1, ADIPOR2,
BAG6, MFN2, DHX40, TASL, CTSD, EAF2, LRRC40, CREBRF, EME1, ADAMTS10, EIF4E, GPX4, CEBPZ, MATCAP1, ITPK1, CACTIN, EXOSC1, CATSPER2, AFF4, NFYA, ENDOV, C9orf152, ATP5MC1, AP1S1, ANXA6,
MIR145, KPNA1, MRGPRE, ARHGEF25, CPEB4, NDUFB11, EXT2, AMIGO1, GRN, DCAF13, MIR499A, GPATCH4, ATF6B, GPR3, MYCBP, ELP2, GDF1, DRC3, LIPT2, MARVELD3, HNRNPK, EMP3, LRP8, IGSF9, DDX41,
EIF2B5, BBS5, FUBP3, BUD31, ECE2, KAT2B, NAA10, MRPL54, ARHGAP39, MFSD8, DNAAF19, TMEM267, BTBD7, ENTPD4, HIRA, AUH, MMP27, METRN, MEX3A, ATP6V0C, C6orf89, ARHGDIG, NDUFS1, ARPC2, DNAJB9,
GIPR, DPM2, AZIN1, DOP1B, C17orf78, FBXO3, DOT1L, HNRNPLL, GPC4, DIAPH3, AACS, MCPH1
